Organism: Mus musculus
Source: Enrichr library KOMP2 Mouse Phenotypes 2022
Set type: genes associated with a phenotype
Resource: https://www.mousephenotype.org/

Genes (19):
Aspa Bach2 Cpe Cystm1 Dynlt2b Frrs1 Gatm Hmgn1 Kctd15 Neurod2 Pdcd6ip Phgdh Prkd2 Snx29 Spop Strbp Timp2 Ube3a Wsb2

Gene set: Decreased Food Intake (MP:0011940)
